# dilated cardiomyopathy 1P

Organism: Xenopus tropicalis
Source: Alliance of Genome Resources disease annotations
Evidence codes: IEA electronic annotation

A dilated cardiomyopathy that has material basis in mutation in the PLN gene on chromosome 6q22.

Associated genes (1):
- pln (phospholamban): implicated via orthology, IEA based on PLN (Hsa)

Identifier: DOID:0110439
Synonyms: CMD1P
Parent terms: is a monogenic disease; is a dilated cardiomyopathy
